Organism: Homo sapiens
Source: DisGeNET, curated associations
Class: Disease or Syndrome

Associated genes (4):
- CACNB4 (calcium voltage-gated channel auxiliary subunit beta 4): score 0.30; CTD; 1 papers
- CHRNA7 (cholinergic receptor nicotinic alpha 7 subunit): score 0.30; CTD; 1 papers
- SCN1A (sodium voltage-gated channel alpha subunit 1): score 0.30; CTD; 1 papers
- JRK (Jrk helix-turn-helix protein): score 0.30; CTD; 1 papers

Disease: Epilepsy, Tonic
UMLS: C0086241
